Organism: Homo sapiens
Source: HGNC gene groups

Members (5):
- HSDL2 (hydroxysteroid dehydrogenase like 2)
- STOML1 (stomatin like 1)
- SCP2 (sterol carrier protein 2)
- SCP2D1
- HSD17B4 (hydroxysteroid 17-beta dehydrogenase 4)

Gene group: SCP2 domain containing (SCP2)
References: PMID:16501878.
Identifier: HGNC group 3686
